response to nitric oxide
Gallus gallus, Gene Ontology annotations

Any process that results in a change in state or activity of a cell or an organism (in terms of movement, secretion, enzyme production, gene expression, etc.) as a result of a nitric oxide stimulus.

Identifier: GO:0071731
Parent terms: is a response to nitrogen compound; is a response to oxygen-containing compound
Child terms with annotated genes: cellular response to nitric oxide (2)
Aspect: biological process
Evidence codes: IEA electronic annotation

Genes annotated directly (2):
- FBN1 (fibrillin 1): involved in, IEA
- EGLN1 (egl-9 family hypoxia inducible factor 1): involved in, IEA

Further genes annotated to more specific terms (2):
AQP1, FOXO1
